Curated Gene Ontology annotations of one organism
Evidence codes: ISS sequence or structural similarity

cytoplasmic vesicle (cellular component, GO:0031410)
- SIGMAR1 (Sigma non-opioid intracellular receptor 1): located in, ISS

endoplasmic reticulum membrane (cellular component, GO:0005789)
- SIGMAR1: located in, ISS

membrane (cellular component, GO:0016020)
- SIGMAR1: located in, ISS

mitochondrial outer membrane (cellular component, GO:0005741)
- CNR1 (Cannabinoid receptor 1): located in, ISS

nuclear envelope (cellular component, GO:0005635)
- SIGMAR1: located in, ISS

nuclear inner membrane (cellular component, GO:0005637)
- SIGMAR1: located in, ISS

nuclear outer membrane (cellular component, GO:0005640)
- SIGMAR1: located in, ISS

plasma membrane (cellular component, GO:0005886)
- CNR1: located in, ISS

presynapse (cellular component, GO:0098793)
- CNR1: located in, ISS

Organism: Taricha granulosa
